Organism: Xenopus laevis
Source: Gene Ontology annotations
Aspect: biological process
Evidence codes: IEA electronic annotation; ISS sequence or structural similarity

Genes annotated directly: acts upstream of or within, ISS (4):
cdk14.L, znf703.S, znf703.L, psen1.L

Genes annotated directly: acts upstream of or within, IEA (5):
- gskip.L (GSK3B interacting protein L homeolog)
- rnf14.4.L (ring finger protein 14 gene 4 L homeolog)
- rnf14.5.L (1.L)
- rnf14.5.S (ring finger protein 14 gene 5 S homeolog)
- rnf14.L (ring finger protein 14 gene 1 L homeolog)

Further genes annotated to more specific terms (38):
amer2.S, axin1.L, axin1.S, axin2.L, axin2.S, axin2l.L, axin2l.S, bambi.L, bambi.S, ctnnbip1.L, ctnnbip1.S, edil3.L, fgf8.L, fgf9.S, frzb.L, frzb.S, gsk3b.L, hwa.L, lgr4.S, lgr5.L, lmbr1l.L, mak.L, nkd1.L, nphp3.L, nphp4.2.L,
rnf146.S, sdhaf2.L, sdhaf2.S, sfrp5.L, sox17a.L, sox3.S, sox9.S, vangl2.L, vangl2.S, wnt11.S, wnt11b.L, xiap.L, znrf3.S

GO term: regulation of canonical Wnt signaling pathway
Any process that modulates the rate, frequency, or extent of the Wnt signaling pathway through beta-catenin, the series of molecular signals initiated by binding of a Wnt protein to a frizzled family receptor on the surface of the target cell, followed by propagation of the signal via beta-catenin, and ending with a change in transcription of target genes.
Identifier: GO:0060828
Synonyms: regulation of canonical Wnt receptor signaling pathway; regulation of canonical Wnt receptor signalling pathway; regulation of canonical Wnt-activated signaling pathway; regulation of Wnt receptor signaling pathway through beta-catenin
Parent terms: is a regulation of Wnt signaling pathway
Regulates: regulates canonical Wnt signaling pathway
Child terms with annotated genes: negative regulation of canonical Wnt signaling pathway (29); positive regulation of canonical Wnt signaling pathway (9)
